Hyperparathyroidism-jaw tumor syndrome
Homo sapiens, Enrichr library Rare Diseases GeneRIF Gene Lists

Set type: genes associated with a disease
Resource: https://www.ncbi.nlm.nih.gov/gene/about-generif

Genes (14):
- APC (APC regulator of Wnt signaling pathway)
- RET (ret proto-oncogene)
- CDC73 (cell division cycle 73)
- FGFR1 (fibroblast growth factor receptor 1)
- ACTN2 (actinin alpha 2)
- UCHL1 (ubiquitin C-terminal hydrolase L1)
- ACTN3 (actinin alpha 3)
- MEN1 (menin 1)
- CASR (calcium sensing receptor)
- TRMT1L (tRNA methyltransferase 1L)
- MIR296 (microRNA 296)
- CDKN1B (cyclin dependent kinase inhibitor 1B)
- GCM2 (GCM transcription factor 2)
- AIP (AHR interacting HSP90 co-chaperone)
